SAP30
Homo sapiens, Harmonizome dataset Pathway Commons Protein-Protein Interactions

Sin3A-associated protein, 30kDa. Histone acetylation plays a key role in the regulation of eukaryotic gene expression. Histone acetylation and deacetylation are catalyzed by multisubunit complexes. The protein encoded by this gene is a component of the histone deacetylase complex, which includes SIN3, SAP18, HDAC1, HDAC2, RbAp46, RbAp48, and other polypeptides. This complex is active in deacetylating core histone octamers, but inactive in deacetylating nucleosomal histones. A pseudogene of this gene is located on chromosome 3. [provided by RefSeq, Jul 2008] (NCBI Entrez Gene Database, 8819)

Link: http://www.ncbi.nlm.nih.gov/gene/8819
Set type: interacting protein
Association: protein-protein associations from low-throughput or high-throughput protein-protein interaction data
Measurement: association by data aggregation

Genes (218):
ACADM, ACTL6A, ADH5, ADNP, ARID4A, ARID4B, ARID5B, ASH2L, BAZ1B, BAZ2A, BBX, BCL11A, BCL11B, BEND3, BRMS1, BRMS1L, CBFA2T2, CBFA2T3, CBX1, CBX3, CBX8, CD8A, CDK2AP1, CDK2AP2, CDK4,
CDKN2A, CDYL, CHD3, CHD4, CIRSR, CSNK2A1, CSNK2B, CTBP1, DDX3X, DNAJA2, DNTTIP1, E2F1, EHMT1, EHMT2, EIF3A, EMSY, ESD, GATAD1, GATAD2A, GATAD2B, GLI1, GLI3, GSE1, GTF2B, H2AB1,
H2AC1, H2AC12, H2AC13, H2AC14, H2AC19, H2AC20, H2AC21, H2AC25, H2AC4, H2AC6, H2AC7, H2AX, H2AZ1, H2BC1, H2BC11, H2BC12, H2BC12L, H2BC13, H2BC14, H2BC15, H2BC17, H2BC18, H2BC21, H2BC26, H2BC3,
H2BC5, H2BC7, H2BC9, H3-3A, H3-4, H3C15, H3C2, H4C6, HBP1, HCFC1, HDAC1, HDAC2, HDAC3, HDIP1, HMG20A, HMG20B, HNRNPA1, HNRNPH1, HNRNPU, HSP90AA1, HSPA1B, HSPA8, HTT, ID3, IDH2,
IFIT1, IFIT3, IKZF1, IKZF2, ING1, ING2, KDM1A, KDM5A, KPNA1, KPNA2, KPNA3, KPNA4, KPNA6, LDB1, LPCAT1, LRCH4, LYL1, MAX, MBD2, MBD3, MIDEAS, MIER1, MIER2, MIER3, MTA1,
MTA2, MTA3, MXD1, MYC, NCOR1, NCOR2, NRF1, OGT, PBRM1, PCBD1, PFDN2, PFDN5, PFDN6, PHF12, PHF21A, PML, PRKDC, PWWP2A, RACK1, RB1, RBBP4, RBBP7, RBP1, RCOR1, RCOR2,
RCOR3, RERE, RFC1, RREB1, RSF1, RUNX1, RUNX1T1, RUVBL1, SAMSN1, SAP130, SAP18, SAP25, SAP30BP, SAP30L, SEH1L, SIN3A, SIN3B, SINHCAF, SKIL, SMAD2, SMAD3, SMAD4, SMARCA2, SMARCA4, SMARCA5,
SMARCC1, SMARCE1, SSBP2, SSBP3, SSBP4, SSRP1, SUDS3, SUPT16H, TAF1, TAF6, TAL1, TBL1XR1, TCF12, TCF4, TDP1, TNRC18, TRERF1, TRIM33, TRMT61A, TTLL12, UBASH3B, UBC, VBP1, WDR5, WIZ,
XPO1, YAF2, YEATS4, YY1, ZBTB2, ZC3HAV1, ZMYM2, ZMYM3, ZMYND8, ZNF217, ZNF395, ZNF512B, ZNF516, ZNF521, ZNF592, ZNF609, ZNF687, ZNF827
